Organism: Mus musculus
Source: Gene Ontology annotations
Aspect: biological process
Evidence codes: IBA biological aspect of ancestor; IDA direct assay; IEA electronic annotation; IMP mutant phenotype; ISO sequence orthology

Genes annotated directly (6):
- Erc2 (ELKS/RAB6-interacting/CAST family member 2): involved in, IDA (occurs in GABA-ergic synapse; occurs in hippocampal formation) PMID:25209271; IMP (occurs in GABA-ergic synapse; occurs in hippocampal formation) PMID:25209271
- Erc1 (ELKS/RAB6-interacting/CAST family member 1): involved in, IDA (occurs in GABA-ergic synapse; occurs in hippocampal formation) PMID:25209271; IMP (occurs in GABA-ergic synapse; occurs in hippocampal formation) PMID:25209271
- Kcnh1 (potassium voltage-gated channel, subfamily H (eag-related), member 1): involved in, IDA (occurs in parallel fiber to Purkinje cell synapse) PMID:25556795; IMP (occurs in parallel fiber to Purkinje cell synapse) PMID:25556795; IBA
- Osbpl2 (oxysterol binding protein-like 2): involved in, IDA (occurs in glutamatergic synapse; occurs in hippocampal formation) PMID:36577376
- Sv2b (synaptic vesicle glycoprotein 2b): involved in, IDA (occurs in retina) PMID:20620874; IMP (occurs in retina) PMID:20620874; IBA
- Cnr1 (cannabinoid receptor 1): involved in, IDA (occurs in glutamatergic synapse; occurs in hippocampal formation) PMID:11516401; IDA (occurs in GABA-ergic synapse; occurs in hippocampal formation) PMID:11516401; IMP (occurs in glutamatergic synapse; occurs in hippocampal formation) PMID:11516401; IMP (occurs in GABA-ergic synapse; occurs in hippocampal formation) PMID:11516401

Genes annotated directly: involved in, ISO (7):
- Cdk5 (cyclin dependent kinase 5)
- Marcksl1 (MARCKS-like 1)
- Ncs1 (neuronal calcium sensor 1)
- Npy1r (neuropeptide Y receptor Y1)
- P2rx2 (purinergic receptor P2X, ligand-gated ion channel, 2)
- P2ry2 (purinergic receptor P2Y, G-protein coupled 2)
- P2ry4 (pyrimidinergic receptor P2Y, G-protein coupled, 4)

Genes annotated directly: involved in, IEA (12):
- Calb1 (calbindin 1)
- Cacnb2 (calcium channel, voltage-dependent, beta 2 subunit)
- Cacna1a (calcium channel, voltage-dependent, P/Q type, alpha 1A subunit)
- Htr1b (5-hydroxytryptamine (serotonin) receptor 1B)
- Cacna1b (calcium channel, voltage-dependent, N type, alpha 1B subunit)
- Calb2 (calbindin 2)
- Rimbp2 (RIMS binding protein 2)
- Cacna1d (calcium channel, voltage-dependent, L type, alpha 1D subunit)
- Cacnb4 (calcium channel, voltage-dependent, beta 4 subunit)
- Tspoap1 (TSPO associated protein 1)
- Cacna1e (calcium channel, voltage-dependent, R type, alpha 1E subunit)
- Atp2b3 (ATPase, Ca++ transporting, plasma membrane 3)

Genes annotated directly: involved in, ISO; IEA (4):
Adora1, Npy, P2rx1, P2ry1

GO term: regulation of presynaptic cytosolic calcium ion concentration
Any process that regulates the concentration of calcium in the presynaptic cytosol.
Identifier: GO:0099509
Synonyms: regulation of presynaptic cytosolic calcium levels
Parent terms: is a regulation of cytosolic calcium ion concentration; is a neuron cellular homeostasis
